Organism: Homo sapiens
Source: Harmonizome dataset DGIdb Drug Targets 2026
Set type: drug
Association: protein-drug associations by data aggregation and curation
Measurement: association by data aggregation

Genes (9):
BRAF, ARAF, MAP2K1, NRAS, PTEN, KRAS, RAF1, HRAS, TP53

Gene list: ENCORAFENIB
Link: https://dgidb.org/results?searchType=drug&searchTerms=ENCORAFENIB
